regulation of heart contraction (GO:0008016)
Drosophila melanogaster, FlyEnrichr library GO Biological Process 2018

Set type: genes annotated to a Gene Ontology biological process

Genes (17):
- amn (amnesiac)
- AstC (Allatostatin C)
- Crz (Corazonin)
- eag (ether a go-go)
- fh (frataxin)
- FMRFa (FMRFamide)
- for (foraging)
- how (held out wings)
- Jra (Jun-related antigen)
- Ms (Myosuppressin)
- pain (painless)
- pre-mod(mdg4)-AD (pre-mod(mdg4)-AD)
- SclA (Sarcolamban A)
- SclB (Sarcolamban B)
- Shab (Shaker cognate b)
- Sox102F (Sox102F)
- vri (vrille)
